# mitochondrial phosphate ion transmembrane transport

Organism: Candidozyma auris
Source: Gene Ontology annotations
Aspect: biological process
Evidence codes: IEA electronic annotation

The process in which a phosphate ion is transported across a mitochondrial membrane, into or out of the mitochondrion.

Genes annotated directly (2):
- B9J08_004038: acts upstream of or within, IEA
- B9J08_004825: acts upstream of or within, IEA

Identifier: GO:1990547
Parent terms: is a phosphate ion transmembrane transport
